TG(14:1(9Z)/22:6(4Z,7Z,10Z,13Z,16Z,19Z)/20:2n6)
Homo sapiens, Harmonizome dataset HMDB Metabolites of Enzymes

Link: http://www.hmdb.ca/metabolites/HMDB48378
Set type: metabolite
Association: protein-metabolite associations by manual literature curation
Measurement: association by literature curation

Genes (34):
APOC3, APOA5, DGAT2, APOB, PNPLA4, CES1, PNLIPRP2, SLC27A1, P4HB, APOA4, CPT1B, LPL, CPT1A, LIPF, MOGAT2, CEL, APOE, MOGAT3, CETP, LIPA, LIPC, MOGAT1, APOA1, DGAT1, LIPG,
CD36, PNLIP, PNLIPRP1, CPT2, MGLL, LIPE, MTTP, PNPLA3, PLB1
